Chaetodipus artus: curated Gene Ontology annotations
Source: UniProt-GOA
Evidence codes: ISS sequence or structural similarity

mitochondrial inner membrane (cellular component, GO:0005743)
- MT-CYB (Cytochrome b): located in, ISS
